decreased coronary flow rate
Mus musculus, Mouse Genome Informatics, Mammalian Phenotype annotations of single-gene genotypes

reduced rate of blood flow in the blood vessels supplying the heart

Identifier: MP:0003023
Synonyms: reduced coronary flow rate
Parent terms: is a abnormal coronary flow rate

Genes whose perturbation gives this phenotype (4):
- Nt5e (5' nucleotidase, ecto): Nt5e<tm1Jsc>/Nt5e<tm1Jsc> PMID:15358667
- Nos3 (nitric oxide synthase 3, endothelial cell): Nos3<tm1Plh>/Nos3<tm1Plh> PMID:10652188
- Timp4 (tissue inhibitor of metalloproteinase 4): Timp4<tm1Vuo>/Timp4<tm1Vuo> PMID:20516072
- Nos1 (nitric oxide synthase 1, neuronal): Nos1<tm1Plh>/Nos1<tm1Plh> PMID:10652188
